Organism: Homo sapiens
Source: DGIdb

Targets (23):
- KCNK10 (potassium two pore domain channel subfamily K member 10): activator; GuideToPharmacology
- ALOX15 (arachidonate 15-lipoxygenase): DTC
- KCNK18 (potassium two pore domain channel subfamily K member 18): inhibitor; GuideToPharmacology
- HSD17B10 (hydroxysteroid 17-beta dehydrogenase 10): DTC
- USP1 (ubiquitin specific peptidase 1): DTC
- KCNK3 (potassium two pore domain channel subfamily K member 3): blocker; GuideToPharmacology
- ALDH1A1 (aldehyde dehydrogenase 1 family member A1): DTC
- KCNK2 (potassium two pore domain channel subfamily K member 2): activator; GuideToPharmacology
- EHMT2 (euchromatic histone lysine methyltransferase 2): DTC
- KCNK4 (potassium two pore domain channel subfamily K member 4): activator; GuideToPharmacology
- TRPC6 (transient receptor potential cation channel subfamily C member 6): activator; GuideToPharmacology
- KDM4E (lysine demethylase 4E): DTC
- TRPM2 (transient receptor potential cation channel subfamily M member 2): activator; GuideToPharmacology
- CYP4F2 (cytochrome P450 family 4 subfamily F member 2): PharmGKB
- RECQL (RecQ like helicase): DTC
- VDR (vitamin D receptor): DTC
- MAPT (microtubule associated protein tau): DTC
- KAT2A (lysine acetyltransferase 2A): DTC
- KCNJ4 (potassium inwardly rectifying channel subfamily J member 4): activator; GuideToPharmacology
- HPGD (15-hydroxyprostaglandin dehydrogenase): DTC
- PRKCZ (protein kinase C zeta): activator; GuideToPharmacology
- CLCN2 (chloride voltage-gated channel 2): activator; GuideToPharmacology
- POLK (DNA polymerase kappa): DTC

Compound: ARACHIDONIC ACID
